# PMC3092273 F1

Organism: Homo sapiens
Source: Enrichr library PFOCR Pathways 2023
Set type: genes read from a pathway figure of a published paper
Resource: https://pfocr.wikipathways.org/

Genes (9):
- PDK1 (pyruvate dehydrogenase kinase 1)
- MYC (MYC proto-oncogene, bHLH transcription factor)
- MTOR (mechanistic target of rapamycin kinase)
- TSC2 (TSC complex subunit 2)
- RHEB (Ras homolog, mTORC1 binding)
- PTEN (phosphatase and tensin homolog)
- PLD1 (phospholipase D1)
- IGF1 (insulin like growth factor 1)
- TSC1 (TSC complex subunit 1)

Study: PMC3092273
